Organism: Mus musculus
Source: miEAA, GO Annotations indirect mature

microRNAs (31):
mmu-miR-330-5p, mmu-miR-467g, mmu-miR-466d-3p, mmu-miR-326-3p, mmu-miR-1b-5p, mmu-miR-466h-3p, mmu-miR-466b-3p, mmu-miR-297b-3p, mmu-miR-466o-3p, mmu-miR-466m-3p, mmu-miR-340-5p, mmu-miR-3065-5p, mmu-miR-466p-3p, mmu-miR-3085-3p, mmu-miR-185-5p, mmu-miR-466a-3p, mmu-miR-26a-5p, mmu-miR-760-3p, mmu-miR-149-5p, mmu-miR-882, mmu-miR-495-3p, mmu-miR-377-3p, mmu-miR-452-3p, mmu-miR-466e-3p, mmu-miR-7b-5p,
mmu-let-7b-5p, mmu-miR-466c-3p, mmu-miR-3064-5p, mmu-miR-1192, mmu-miR-204-5p, mmu-miR-3473a

microRNA set: ephrin receptor activity (GO:0005003)
